Organism: Homo sapiens
Source: Harmonizome dataset TargetScan Predicted Conserved microRNA Targets
Set type: microRNA
Association: target gene-microRNA associations predicted using conserved miRNA seed sequences
Measurement: association by computational motif search

Genes (139):
MAP3K5, HNRNPH2, AEBP2, GNPDA1, HKDC1, PARM1, C10orf88, TNS3, MYOZ1, SRSF10, SF3B1, RMND5A, SNCA, AMFR, SREK1IP1, PPARGC1A, FAM91A1, BCOR, ADIPOR2, SMAD2, NLGN3, ZNF608, OSBPL11, ERC2, RAP1B,
ADGRL2, PHC1, DDX50, RPL36A-HNRNPH2, PRELID3B, NOX1, PSIP1, SUZ12, HACD2, RSKR, ARCN1, SEMA5B, RIOX2, KLHL28, KLHL4, MAP1B, ZNF280C, ARHGAP31, TIA1, RAPGEF2, STC2, GRIA2, CSNK2A1, PLRG1, ZBTB7C,
BCL2, CYLD, SP100, SP3, ZEB2, SFT2D3, MED4, MCTS1, SMARCA2, SCRN1, SF3B3, TAFA5, DNAJB5, SLC25A12, MTSS2, EIF2S1, SUMO2, DDX17, IGF1, SPATA3, DNAJC6, KRAS, CPEB3, ZNF652, DACT1,
PRKD3, SCD, CEP350, PTMA, HNRNPU, PPP1CB, AGO1, RGS7BP, HDAC4, YBX2, RIT1, MARCHF3, ACSL5, VAMP4, CORO1C, SGIP1, FOXA1, SP8, RBFOX1, TENT4B, RAB39B, SLC4A4, PHF14, NAP1L1, PPP1R10,
INPP5A, KSR1, AGFG1, YWHAG, EDA, NCOA3, SYNGR1, STAG2, SLC24A2, HELZ, ANTXR1, MARK4, ZBTB44, WWP2, FRS2, AP3M1, DRC4, NFIB, KLHL18, QKI, MCTP2, OPCML, LMAN1, NEBL, WNK3,
TFRC, SLC7A1, IST1, DCP2, IGF1R, BNC2, LPIN2, PCDH11Y, STX17, UBE2QL1, MEX3A, KPNA1, NFAT5, EPB41L5

Gene list: hsa-miR-1243
microRNA 1243. microRNAs (miRNAs) are short (20-24 nt) non-coding RNAs that are involved in post-transcriptional regulation of gene expression in multicellular organisms by affecting both the stability and translation of mRNAs. miRNAs are transcribed by RNA polymerase II as part of capped and polyadenylated primary transcripts (pri-miRNAs) that can be either protein-coding or non-coding. The primary transcript is cleaved by the Drosha ribonuclease III enzyme to produce an approximately 70-nt stem-loop precursor miRNA (pre-miRNA), which is further cleaved by the cytoplasmic Dicer ribonuclease to generate the mature miRNA and antisense miRNA star (miRNA*) products. The mature miRNA is incorporated into a RNA-induced silencing complex (RISC), which recognizes target mRNAs through imperfect base pairing with the miRNA and most commonly results in translational inhibition or destabilization of the target mRNA. The RefSeq represents the predicted microRNA stem-loop. [provided by RefSeq, Sep 2009] (NCBI Entrez Gene Database, 100302188)
Link: http://www.targetscan.org/cgi-bin/targetscan/vert_70/targetscan.cgi?mirg=hsa-miR-1243
